# positive regulation of myoblast differentiation

Organism: Gallus gallus
Source: Gene Ontology annotations
Aspect: biological process
Evidence codes: IBA biological aspect of ancestor; IDA direct assay; IEA electronic annotation; IMP mutant phenotype; ISS sequence or structural similarity

Any process that activates or increases the frequency, rate or extent of myoblast differentiation. A myoblast is a mononucleate cell type that, by fusion with other myoblasts, gives rise to the myotubes that eventually develop into skeletal muscle fibers.

Genes annotated directly (9):
- EXFABP (extracellular fatty acid-binding protein): involved in, IMP PMID:9683528
- MYF5 (myogenic factor 5): involved in, IBA
- MYF6 (myogenic factor 6): involved in, IBA
- MYOD1 (myogenic differentiation 1): involved in, IBA
- MYOG (myogenin): involved in, IBA; IEA; ISS
- PITX2 (paired like homeodomain 2): involved in, IDA PMID:19850024
- RBM24 (RNA binding motif protein 24): involved in, IMP PMID:25217815
- RIPOR2 (RHO family interacting cell polarization regulator 2): involved in, ISS
- WNT3A (Wnt family member 3A): involved in, IDA PMID:18037380

Genes annotated directly: involved in, IEA (9):
A0A8V0XY91 MEF2C PLCB1 MAP3K5 XKR8 A0A8V0XYB6 LRRC8A HIF1AN RANBP3L

Identifier: GO:0045663
Synonyms: up regulation of myoblast differentiation; up-regulation of myoblast differentiation; upregulation of myoblast differentiation
Parent terms: is a positive regulation of cell differentiation; is a regulation of myoblast differentiation
Regulates: positively regulates myoblast differentiation
